DACH1 (dachshund family transcription factor 1)
Homo sapiens, ChEA3 tissue library, pancreas

Content: genes co-expressed with the factor in samples of this tissue

Co-expressed genes (300):
ST8SIA3, CHST9, RCAN3, EPB41L3, NRCAM, SLC7A8, ELAPOR1, PGR, ENPP2, KIF5C, SCG3, SIM1, BACE1, CNTN4, PCSK2, HS6ST3, RCAN2, B3GALT2, TMEM178B, PLCXD3, MTMR7, CACNA2D2, ARNT2, RAB3C, PARM1,
MOB1B, FOXO1, SLC4A10, CSRNP3, HEPACAM2, NCAM1, SEPTIN3, ADCY1, FMN2, SLC16A9, CERS6, DNAJC6, ESRRG, ANKH, RASGRF1, CD200, GNG2, PTPRT, PDE8B, SLC4A8, FGF14, CALM1, SLC25A53, ADGRG2, SNAP91,
RTN1, TMCC3, FAR2P2, TMOD2, APH1B, CREB3L2, NOL4, LRRC4, SMARCA2, SCG2, SH3GL2, STXBP1, HTR1F, ENAM, GABRB3, SESN1, PPM1L, RAB3B, LIG4, SEMA5A, UNC79, INA, GNAO1, MAFB, SYN1,
ACVR1C, NLGN1, CERKL, MAP6, VPS37A, MAN1A1, PDE3B, SLC7A2, MAP3K15, GALNT8, RTL5, MEIS2, ATP9A, FRRS1L, TENM3, SLC16A12, TMED8, EPM2AIP1, TMEM196, AKAP11, RAB9B, HOOK1, AP5M1, HCFC2, SNX29,
PLXNC1, RP11-407N17.3, INPP5F, PPP3CB, MEGF9, SLC30A8, KIF13A, SYT7, IQSEC3, GPRASP3, GAD2, SEMA6D, APC, SIK2, VWA5A, NFASC, PTGDR2, IDS, RNF180, TUNAR, GCH1, PCDHGA2, KIAA0232, NEO1, SYT11,
LINGO2, PCDHB15, GRIA2, FGF12, PAFAH1B1, CNTN1, SDC2, TUSC3, MTUS2, CHRNB2, MYO3A, TMX4, PRKAR1A, ROBO2, ARFGEF3, ATP6V1B2, CPNE4, GPR148, JAKMIP2, TRIQK, PLPPR4, SV2A, RAPGEF4, UNC13A, ERO1B,
CLSTN2, MAPK10, PLPPR1, GGA2, GDAP1, C3orf80, ZDHHC2, CDS2, RADX, DIRAS2, CLCN4, KLHL42, KCND3, AMACR, TNKS, GALNT13, ATP6V0A1, SMAD9, G6PC2, PTGER3, KIAA0319, ZHX1, USP41P, A1CF, FOXP2,
KCNMA1, PJA2, UBL3, ABLIM1, G3BP2, STXBP5, SSTR1, CXXC4, SLC6A4, MYT1, PCDH17, GRIA4, ARMH4, MAGEL2, TSPAN2, PAX6, NRXN1, TSPAN7, GNAI1, SLC38A4, BTBD3, VSTM2A, PCDHA8, SYT13, UCN3,
ARL15, STXBP5L, SORT1, XKR7, KIF21A, NR3C2, ELOVL4, GRSF1, CRMP1, PAK3, FNDC3A, SIK3, GNG4, SCARB2, CASR, TMEM263, PKD2, GPR119, RGL1, SGCB, MARCHF8, ARPP19, UBR3, TBC1D9, ZCCHC18,
TMEM236, CDH10, NAP1L3, KL, CHN1, PTPRN2, HMGCLL1, MAP2, PREPL, SCAMP5, PNMA8A, HAO1, GCNT1, C14orf132, EDARADD, LDLRAP1, PBX3, UBE2QL1, GRK3, SYT4, RYBP, TSPAN12, CADPS, SDK1, GRIK2,
ITFG1, SEC24D, ZMYND11, LONRF2, ARMCX4, SALL2, WDFY3, PDZK1, TSHZ1, OTOGL, SESN3, DOCK3, TOX, APPL2, KCNMB2, TSPYL5, TDRP, KCNB2, NAP1L5, MEI4, CPLX2, TMEM200A, AMIGO1, SGPP2, TMEM63C,
NBEA, CERT1, WSCD2, STMN2, TTC8, AP3B2, FNBP1L, PROX1, FSTL5, CERK, NAP1L2, ALCAM, GLP1R, DLG2, GRIA3, PCDHA6, SLC8A2, ENTPD3, RGS7, IGSF11, HADH, JAZF1, ZSWIM5, AVPR1B, MAP7
